Organism: Homo sapiens
Source: Harmonizome dataset dbGAP Gene-Trait Associations
Set type: trait
Association: gene-trait associations curated from genetic association studies
Measurement: genetic association by data aggregation from genome-wide association and other genetic association studies

Genes (36):
CELSR2, APOB, TOMM40, CR1L, S1PR2, IGSF5, FADS3, LDLR, FAM222B, DNM2, FADS1, TMEM258, MYRF, SIK3, FADS2, HMGCR, EPHA6, CR1, FDFT1, USP24, C19orf38, DOCK7, PCSK9, DICER1-AS1, TRPM3,
VTI1A, ITGB1, GPC6, SMARCA4, CERT1, ABCA5, CARM1, GLIS3, BBC3, STK32B, BCAP29

Gene list: Lipoproteins, LDL
Cholesterol which is contained in or bound to low density lipoproteins (LDL), including CHOLESTEROL ESTERS and free cholesterol. (Experimental Factor Ontology, EFO_0004195)
